Relations of Homo sapiens SLC24A4 in curated interaction databases, through Pathway Commons

SLC24A4 interacts with DDX39A (BioGRID) [PMID 32393512]; PRKN (BioGRID) [PMID 35256949].